Organism: Homo sapiens
Source: Harmonizome dataset HMDB Metabolites of Enzymes
Set type: metabolite
Association: protein-metabolite associations by manual literature curation
Measurement: association by literature curation

Genes (34):
- LIPA (lipase A, lysosomal acid type)
- CES1 (carboxylesterase 1)
- CPT1B (carnitine palmitoyltransferase 1B)
- MTTP (microsomal triglyceride transfer protein)
- APOE (apolipoprotein E)
- CD36 (CD36 molecule (CD36 blood group))
- SLC27A1 (solute carrier family 27 member 1)
- CPT2 (carnitine palmitoyltransferase 2)
- DGAT2 (diacylglycerol O-acyltransferase 2)
- APOA4 (apolipoprotein A4)
- PNPLA4 (patatin like domain 4, phospholipase and triacylglycerol lipase)
- APOA5 (apolipoprotein A5)
- MOGAT1 (monoacylglycerol O-acyltransferase 1)
- CPT1A (carnitine palmitoyltransferase 1A)
- PNLIPRP2 (pancreatic lipase related protein 2 (gene/pseudogene))
- LIPF (lipase F, gastric type)
- MGLL (monoglyceride lipase)
- APOC3 (apolipoprotein C3)
- PLB1 (phospholipase B1)
- MOGAT3 (monoacylglycerol O-acyltransferase 3)
- CETP (cholesteryl ester transfer protein)
- APOA1 (apolipoprotein A1)
- P4HB (prolyl 4-hydroxylase subunit beta)
- PNLIP (pancreatic lipase)
- MOGAT2 (monoacylglycerol O-acyltransferase 2)
- APOB (apolipoprotein B)
- LIPE (lipase E, hormone sensitive type)
- LIPG (lipase G, endothelial type)
- CEL (carboxyl ester lipase)
- LIPC (lipase C, hepatic type)
- LPL (lipoprotein lipase)
- DGAT1 (diacylglycerol O-acyltransferase 1)
- PNPLA3 (patatin like domain 3, 1-acylglycerol-3-phosphate O-acyltransferase)
- PNLIPRP1 (pancreatic lipase related protein 1)

Gene list: TG(20:3n6/20:4(8Z,11Z,14Z,17Z)/20:4(5Z,8Z,11Z,14Z))
Link: http://www.hmdb.ca/metabolites/HMDB53954
